Organism: Homo sapiens
Source: MSigDB 2026.2.Hs, GO biological process

Members (436):
AAR2, ACIN1, ADARB1, AHCYL1, AKAP8L, ALKBH5, ANGEL1, ANGEL2, AQR, ARB2A, ARGLU1, ARMC7, BANP, BARD1, BCAS2, BCLAF3, BUD13, BUD31, C1QBP, C9orf78, CACTIN, CASC3, CBLL1, CCDC12, CCNB1,
CCNL1, CCNL2, CD2BP2, CDC40, CDC5L, CDC73, CDK11A, CDK11B, CDK13, CDK9, CELF1, CELF2, CELF3, CELF4, CELF5, CELF6, CENATAC, CHD8, CIRBP, CIRSR, CLASRP, CLNS1A, CLP1, CMTR1, CMTR2,
COIL, CPEB1, CPSF1, CPSF2, CPSF3, CPSF4, CPSF4L, CPSF6, CPSF7, CRIPT, CRNKL1, CSTF1, CSTF2, CSTF2T, CSTF3, CTNNBL1, CWC15, CWC22, CWC25, CWC27, CWF19L1, CWF19L2, DAZAP1, DBR1, DCPS,
DDX1, DDX17, DDX20, DDX23, DDX39A, DDX39B, DDX41, DDX42, DDX46, DDX5, DHX15, DHX16, DHX35, DHX36, DHX38, DHX40, DHX8, DHX9, DNAJC17, DYRK1A, EFTUD2, EIF4A3, ELAVL4, ERN1, ERN2,
ESS2, FAM32A, FASTKD4, FIP1L1, FMR1, FRA10AC1, FRG1, GCFC2, GEMIN2, GEMIN4, GEMIN5, GEMIN6, GEMIN7, GEMIN8, GPATCH1, GPKOW, H1-2, H1-3, H2AB1, H2AB2, H2AB3, HDAC7, HNRNPA0, HNRNPA1, HNRNPA1L2,
HNRNPA1L3, HNRNPA2B1, HNRNPA3, HNRNPC, HNRNPF, HNRNPH1, HNRNPH3, HNRNPK, HNRNPL, HNRNPLL, HNRNPM, HNRNPR, HNRNPU, HNRNPUL1, HNRNPUL2, HSPA8, HTATSF1, IK, ILF3, ISY1, IWS1, JMJD6, KAT8, KHDC4, KHDRBS1,
KHDRBS2, KHDRBS3, KHSRP, KIN, LARP7, LEO1, LSM1, LSM10, LSM11, LSM2, LSM3, LSM4, LSM5, LSM6, LSM7, LSM8, LUC7L, LUC7L2, LUC7L3, MAGOH, MAGOHB, MBLAC1, METTL14, METTL16, METTL3,
MFAP1, MTPAP, MTREX, MYG1, NCBP1, NCBP2, NCBP2L, NKAP, NOL3, NONO, NOVA1, NOVA2, NSRP1, NSUN2, NUCLEOLIN, NUDT21, NUP98, PABPC1, PAF1, PAPOLA, PAPOLB, PAPOLG, PAXBP1, PCBP4, PCF11,
PCIF1, PDCD7, PHF5A, PLRG1, PNN, PPARGC1A, PPIE, PPIH, PPIL1, PPIL2, PPIL3, PPIL4, PPWD1, PQBP1, PRDX6, PRKACA, PRKRIP1, PRMT5, PRMT7, PRMT9, PRP4K, PRPF18, PRPF19, PRPF3, PRPF31,
PRPF38A, PRPF38B, PRPF39, PRPF4, PRPF40A, PRPF40B, PRPF6, PRPF8, PSIP1, PSME3IP1, PTBP1, PTBP2, PTBP3, PTCD2, PUF60, QKI, RALY, RAMAC, RAMACL, RBBP6, RBFOX1, RBFOX2, RBFOX3, RBM10, RBM11,
RBM14, RBM15, RBM15B, RBM17, RBM20, RBM22, RBM23, RBM24, RBM25, RBM3, RBM39, RBM4, RBM41, RBM42, RBM44, RBM47, RBM48, RBM4B, RBM5, RBM6, RBM7, RBM8A, RBMX, RBMX2, RBMXL1,
RBMXL2, RBMXL3, RBMY1A1, RBMY1B, RBMY1D, RBMY1E, RBMY1F, RBMY1J, RBPMS, RBPMS2, REST, RNASEL, RNF113A, RNF113B, RNGTT, RNMT, RNPC3, RNPS1, RPRD1A, RPRD1B, RPRD2, RPS6KB1, RSRC1, RSRP1, RTCB,
SAP18, SAP30BP, SART1, SART3, SCAF1, SCAF11, SCNM1, SDE2, SETX, SF1, SF3A1, SF3A2, SF3A3, SF3B1, SF3B2, SF3B3, SF3B4, SF3B5, SF3B6, SFPQ, SFSWAP, SLBP, SLU7, SMN1, SMN2,
SMNDC1, SMU1, SNIP1, SNRNP200, SNRNP25, SNRNP27, SNRNP35, SNRNP40, SNRNP48, SNRNP70, SNRPA, SNRPA1, SNRPB, SNRPB2, SNRPC, SNRPD1, SNRPD2, SNRPD3, SNRPE, SNRPF, SNRPG, SNRPGP15, SNRPN, SNU13, SNW1,
SON, SRPK1, SRPK2, SRPK3, SRRM1, SRRM2, SRRM4, SRSF1, SRSF10, SRSF11, SRSF12, SRSF2, SRSF3, SRSF4, SRSF5, SRSF6, SRSF7, SRSF8, SRSF9, SSU72, SSU72L1, SSU72L2, SSU72L3, SSU72L4, SSU72L5,
SSU72L6, STH, STRAP, SYF2, SYMPK, SYNCRIP, TAF12-DT, TCERG1, TENT2, TENT4B, TFIP11, TGS1, THOC2, THOC7, THRAP3, THUMPD2, TIA1, TIAL1, TRA2A, TRA2B, TRMT10C, TRMT6, TRMT61A, TRMT61B, TSLIG1,
TSSC4, TUT1, TXNL4A, TXNL4B, U2AF1, U2AF1L4, U2AF2, UBL5, USP39, USP4, USP49, VIRMA, WBP4, WDR33, WDR70, WDR77, WDR83, WEE2-AS1, WTAP, XAB2, XRN2, YJU2, YJU2B, YTHDC1, ZBTB7A,
ZC3H13, ZC3H14, ZCCHC8, ZCRB1, ZFP36L1, ZMAT2, ZMAT5, ZNF473, ZNF830, ZRSR2, ZRSR2P1

Gene list: GOBP_MRNA_PROCESSING
mRNA processing
Exact source: GO:0006397
